# PMC7825356-8844261.f3.docx-86-DMBX1 DMBX1

Organism: Homo sapiens
Source: Enrichr library Rummagene transcription factors
Set type: gene sets mined from supplementary tables of open-access papers
Resource: https://rummagene.com/

Genes (50):
STIL, SLC5A9, ZFYVE9, ATPAF1, CDKN2C, NDC1, DMRTB1, RNF11, TAL1, BTF3L4, ELAVL4, EFCAB14, MKNK1, TUT4, PRPF38A, CC2D1B, TXNDC12, SCP2, SHISAL2A, ZYG11A, CPT2, MOB3C, CMPK1, ECHDC2, KTI12,
TTC39A, KNCN, TRABD2B, RAB3B, TEX38, FOXD2, CYP4B1, ZYG11B, NRDC, CYP4A22, AGBL4, CYP4X1, GPX7, EPS15, FAF1, ORC1, CYP4A11, YIPF1, LRP8, PODN, SLC1A7, DMRTA2, GLIS1, PDZK1IP1, OSBPL9

Study: PMC7825356
